PMC6178623-mbo005184093sd1.xlsx-RAC-MS Experiment 1-RAC-MS Experiment 1 AKT1
Homo sapiens, Enrichr library Rummagene kinases

Study: PMC6178623
Set type: gene sets mined from supplementary tables of open-access papers
Resource: https://rummagene.com/

Genes (31):
- SON (SON DNA and RNA binding protein)
- STRBP (spermatid perinuclear RNA binding protein)
- SYNCRIP (synaptotagmin binding cytoplasmic RNA interacting protein)
- TRIM71 (tripartite motif containing 71)
- SART3 (spliceosome associated factor 3, U4/U6 recycling protein)
- DHX36 (DEAH-box helicase 36)
- IGF2BP2 (insulin like growth factor 2 mRNA binding protein 2)
- RPS15A (ribosomal protein S15a)
- P4HA1 (prolyl 4-hydroxylase subunit alpha 1)
- HNRNPA1L3 (heterogeneous nuclear ribonucleoprotein A1 like 3)
- HNRNPL (heterogeneous nuclear ribonucleoprotein L)
- ILF3 (interleukin enhancer binding factor 3)
- ZNF346 (zinc finger protein 346)
- ZFR (zinc finger RNA binding protein)
- HNRNPUL2 (heterogeneous nuclear ribonucleoprotein U like 2)
- HNRNPA1L2 (heterogeneous nuclear ribonucleoprotein A1 like 2)
- HNRNPA2B1 (heterogeneous nuclear ribonucleoprotein A2/B1)
- HNRNPU (heterogeneous nuclear ribonucleoprotein U)
- HNRNPAB (heterogeneous nuclear ribonucleoprotein A/B)
- SNRPD2 (small nuclear ribonucleoprotein D2 polypeptide)
- LIN28B (lin-28 RNA binding posttranscriptional regulator B)
- IGF2BP3 (insulin like growth factor 2 mRNA binding protein 3)
- HNRNPR (heterogeneous nuclear ribonucleoprotein R)
- ILF2 (interleukin enhancer binding factor 2)
- HNRNPA3 (heterogeneous nuclear ribonucleoprotein A3)
- NCBP1 (nuclear cap binding protein subunit 1)
- STAU1 (staufen double-stranded RNA binding protein 1)
- RBMS1 (RNA binding motif single stranded interacting protein 1)
- HNRNPA1 (heterogeneous nuclear ribonucleoprotein A1)
- SF3B1 (splicing factor 3b subunit 1)
- IGF2BP1 (insulin like growth factor 2 mRNA binding protein 1)
